# ZNF280D (zinc finger protein 280D)

Organism: Homo sapiens
Source: ChIP-Atlas target genes
Method: ChIP-seq peaks within 1 kb of the transcription start site, averaged over public experiments; at most 1,000 genes are listed

Genes ranked by mean peak score (1000):
NPAS4, XKR7, IQSEC3, INSM2, HTR5A, L1CAM, MTRNR2L2, CCDC174, CELSR3, LUC7L2, FMC1-LUC7L2, GLRA1, RAB37, CALCOCO1, CYCS, MTRNR2L8, RPS29, CTDP1, NPRL2, CYB561D2, RPS14, FEM1A, TFPT, PRPF31, CPLX2,
STX16, VCPIP1, C8orf44-SGK3, ZZEF1, CYB5D2, TMEM248, RNF139, MMACHC, CCDC163, TRIP4, CLPB, WDR36, BARHL1, PAFAH2, DNAJC14, YJU2B, CHMP7, RPS26, PDE4A, ANKRD54, POLR2J3, SNIP1, SPAG4, KDM3A, RANBP2,
ZFYVE1, EPHA10, FMC1, SMN2, SMN1, FBXW11, CCDC124, PSMB5, BOD1, TTI1, RPRD1B, FAM53C, CDC25C, METTL3, ZNF133, NUBP1, RANBP3, CASC3, MRPL45, CHGB, UBE2Q1, IFRD2, CALR3, C19orf44, SPHK2,
RPL18, PSMC5, FTSJ3, BUB1B, ZFYVE19, DNAJC17, ALKBH3, NME1-NME2, NME1, TM9SF4, GPR137, STAT6, ING4, RBM28, CSTF1, AURKA, DDX23, THRAP3, CDIP1, OPA3, TMEM101, HPCA, FASTKD1, SREK1IP1, CWC27,
NUF2, ZNF565, ZNF146, USF1, SSBP1, SF3A3, FBXL19, SLC25A53, ZNF337, H4C12, ZNF300, SMARCAL1, GTF2H4, AP3S2, TMEM242, HEMK2, MAPK8IP2, ABCC6, RPL9, LIAS, C19orf53, ILF3, HACD2, UTP11, LEMD3,
HDAC2, PHF12, TSNAXIP1, RANBP10, RALGAPB, UQCC4, ESCO1, NDUFS7, PNPLA6, PIK3R3, SPOP, CCDC59, NOP16, HIGD2A, KPTN, SIRT4, TMEM115, SLC7A6OS, PRMT7, SRRM2, NDUFS3, KBTBD4, NEMF, NUDCD1, PIGW,
MYO19, ZNF383, MAN2A1, ZFP30, SNAP25, BORCS7, GTF2H2C_2, TOMM22, PMVK, GTF3C3, TTI2, ZNF292, ZNF384, ZNF2, TAMM41, GSPT1, TMTC3, CEP290, RPL37, ZSCAN22, USPL1, HMGB1, ABT1, ADPRHL1, LHFPL5,
HECTD1, TIMM22, GOSR2, COPS7A, PPIP5K2, GIN1, DHDDS, ITGB3BP, GDAP1L1, EFCAB7, AP1G1, CPPED1, WDR74, GFM1, ZSCAN25, PAXBP1, IFT70A, MED23, ZNF649, ZNF444, KANSL3, PPRC1, RTEL1, CDK13, ZNF56P,
ZNF527, ST3GAL2, SF3B6, FAM228B, ATG4C, UEVLD, TMED10, PMS2, AIMP2, TRIAP1, NR3C1, AK2, CACYBP, NDUFA6, MDM4, RPLP2, STX18, NEDD8-MDP1, NEDD8, GMPR2, UBB, ZNF606, PSMC4, RPS13, COPS7B,
CDK5RAP1, OXA1L, UNK, PSMD9, HPD, PRCC, XPO6, UMPS, FUT5, MRPL3, ZCCHC7, TSSC4, FAM227B, DTWD1, VPS33A, DSTYK, YTHDC1, XPNPEP3, ST13, SLC39A9, ERH, MBD1, CCT5, CCAR2, ATPSCKMT,
PHF20, MRPL44, GTF2H2C, CXXC1, ATP5MC2, RPL26L1, SCFD1, VGF, NAPEPLD, VTA1, NMBR, ZNF615, CCDC107, COX16, CCDC146, MRPL27, EME1, RMND5A, ZNF529, TDRD7, EIF1AD, BANF1, METTL1, EEF1AKMT3, PABPN1,
SST, HPS5, GTF2H1, DCP1B, SMG8, TPRKB, FRA10AC1, MTF2, ZNF773, AARS2, LSM5, RACGAP1, TMEM59, ING3, BANP, EVI5, NUDT15, PNPLA8, NR1H3, ACP2, TOMM5, ERCC5, DRG2, LARS1, CBY3,
MOB4, EIF3B, ZMPSTE24, API5, IFT52, DHX40, SLC4A2, DUS3L, CDK5, DDX49, COPE, SCGN, MRPS31, ZFYVE27, SNX17, PTPRN, NDUFAF1, EIF2B4, CCDC92B, ZCWPW1, NEURL2, MEPCE, CTSA, SLC35B4, HEXA,
HIKESHI, MMP24, ZNF614, SLC39A3, RPA2, RPL22, RFC1, PEX3, ADAT2, INO80C, DUS2, DDX28, ISY1-RAB43, ISY1, CRNKL1, CFAP61, TEFM, PCNA, OGDHL, MRPL42, CWC22, INTS9, HMBOX1, SAR1B, MTIF2,
MED15, VWC2L, SNRPB, ZNF343, RTTN, NDUFAF5, ESF1, STMN3, ZNF829, ZNF568, TBC1D19, GOSR1, UBR2, MVK, RBBP5, PCNX4, HSPA9, H4C11, WDPCP, RNF24, MDH1, PPP1R12B, ZBTB40, SLC12A5, PRKCSH,
ODAD3, GBA1, UBFD1, MRPL24, EARS2, AURKAIP1, AIP, ITFG2, TMEM161B, HDAC4, FUS, CAND1, RPP14, KRR1, HTD2, SNRNP35, VPS29, SNRPB2, RBSN, RAD9B, ACOX3, ZNF302, PSMD8, MRPL48, TSLIG2,
PRPF3, TSFM, KBTBD6, DNAJA3, NUP54, GSK3A, WHR1, DXO, ANKRD13C, H4C15, H4C14, SVOP, IPO4, SRCAP, LOC730183, SRSF1, PRKCI, ZNF461, DDX1, GSTA4, PPIL2, PSMF1, CHFR, USP15, RPS7,
PSMD14, PLEKHM3, WASF2, TMEM177, COMMD1, CCT4, ZNF335, KATNA1, LAMTOR5, AP2S1, PCBP2, INTS2, TRMT44, PARL, C2orf42, HUS1, CLCN3, XRRA1, SPCS2, ZNF843, PHB1, RPS3A, RIF1, NPPB, LENG8,
SOAT1, DYNC2I2, RPL5, LTV1, GRPEL2, ZNF420, USP37, SUPT7L, SNRPG, SLC4A1AP, CNOT9, UBOX5, INTS12, GSTCD, FASTKD5, RWDD1, RPS3, THOC6, POLR3B, ORC4, NUP107, MBD5, HCFC1R1, AAR2, TMEM186,
PMM2, MARCHF4, ELOC, PRRC2B, C12orf43, TRUB1, STAT3, MED4, DDX18, FASTKD4, RPGRIP1L, IDH3B, FTO, CHD8, CCDC90B, ZBTB45, EXD2, EBAG9, CENPA, CCNT1, NDUFB7, NACA, ZNF226, DCP1A, ZNF165,
EIF3D, TRMT10A, MTTP, NDC80, METTL4, ACAD9, ABCB10, RSPH3, MRPL33, LSG1, NARS1, KBTBD7, HNRNPF, AHCYL1, TTC13, MAD2L1BP, HEXIM2, CWC25, MRPL53, LTA4H, MTERF1, SACK1D, PTBP1, DDX21, ZNF585A,
CLN3, ZNF790, SNRPC, RPIA, FEM1C, EXOC6B, DUSP12, RNF34, ZNF26, LDAH, SPRYD4, FAM133B, WDR70, SLC24A1, INTS14, RBM42, PSMD7, AHCYL2, LRPPRC, EIF2S2, WDR46, SF3B5, PFDN6, DDX19A, KIFC1,
HSPE1-MOB4, HSPE1, HSPD1, HINT3, MFAP3, FAM114A2, DTD2, DIABLO, CNTRL, C5, WDR11, RRM1, IRF9, EOLA1, ZNF268, FBXO33, TIGD1, PIGO, MRPS23, EIF4E2, PRPF6, CCDC77, NOC3L, PREPL, CAMKMT,
BRIX1, ZNF260, FZD1, DPP8, VPS50, HEPACAM2, SEC22B, RPL31, NSA2, GFM2, UBC, MRPS17, CCDC97, EMSY, CSNK2A1, XKR6, TBC1D32, PA2G4, PRPSAP1, CCNC, ZNF200, ZNF184, TMEM168, PRMT5, VPS52,
SLC25A21, RPS18, ZNF571, ZNF540, S100A13, NGDN, MIA2, FITM2, CHTOP, SAYSD1, HIBCH, CNPY3, GTF2H3, EIF2B1, WTAP, SOD2, SLC33A1, RETSAT, PRRG2, NOSIP, NCDN, KIAA0319L, FDPS, TSLIG3B, EIF4A3,
ZNRD2, VIPAS39, TNFAIP1, KMT2D, IFT20, AHSA1, NT5C3A, ALG10B, TMEM208, RBL1, FBXL9P, OXSR1, CDC16, SLC35B1, NECAP1, GTF2H2, DHX33, NOL7, EFTUD2, DNAAF19, PNPT1, UFD1, RAB10, DMAP1, DDX46,
CDC45, BUB3, ATG5, UBE2D3, ZNF518A, ZNF391, MNAT1, GTPBP10, DDX41, N4BP2L2, HES3, BET1, M6PR, KLRG1, EOLA2, SNX5, MGME1, ZNF668, TINF2, SCNM1, LYSMD1, ALKBH2, ZNF460, ZCCHC4, RPS11,
RPF2, NUP153, ERCC6L2, RIC8B, RALBP1, TSACC, NCLN, GDAP1, CCT3, AP2B1, SNRPE, SLC30A6, GPCPD1, ARNT, WASHC2C, MRPS35, ETFDH, C4orf46, INVS, ERP44, ZNF3, WDR89, UQCC1, UBAP2L, LTAP1,
LEMD2, TNPO3, SIRT2, PRKAR1A, NFKBIB, TMA16, INO80B, SKIC2, NELFE, ZNF181, NOP53, GINS3, GINS1, ARMC5, SCAF11, PRORP, PPP2R3C, KHDC4, CMTR2, UFC1, RAD52, CREBL2, CHRM4, ENDOV, DCAF10,
THUMPD1, EIF3E, SFSWAP, PIKFYVE, POLR1B, TBC1D15, LRP6, YTHDC2, RAB5IF, RPTOR, TIMM21, FBXO15, USP14, PDE1C, VPS35L, TMBIM4, TTC31, PTGES3, NRSN1, MSL2, FOXJ3, STXBP3, RPS20, NEK9, LEO1,
CCDC142, UQCC6, ZNF501, ZNF426, FAM220A, TRMO, PEX39, ZNF500, ZNF286A, UROS, SGF29, PSMB6, NDUFB3, HYCC2, RIMOC1, BCCIP, PGBD2, NRL, LARP1, DCAF11, ANK1, PEAK1, HMG20A, BLOC1S6, RBM18,
MRRF, HDAC1, CCNL1, PHF23, NDUFC2-KCTD14, NDUFC2, NDUFB2, AP5S1, SH2B1, POLR1F, MTIF3, ZNF566, ZNF484, KDM5A, BCL2L2-PABPN1, BCL2L2, SPEF2, PRR3, PDXDC1, GNL1, ATR, AATF, SULT1A4, SULT1A3, SRP54,
MARS1, MAGOHB, E2F6, MARCHF7, SPATA2, RARS1, NDUFB1, IKZF3, CPSF2, C16orf95, NHLRC1, RPL32, CAPN10, ZNF219, RPS19, KIF15, KIAA1143, EMC4, TSHZ2, TPR, SLC7A2, ODR4, MIS18BP1, CRB1, ATXN2L,
PALM, IFNAR1, REXO4, NDUFS4, MDC1, KAT7, CNOT2, UBE2I, RBM45, NDUFS2, MICOS13, HSD11B1L, ERCC1, PPP1R3C, CDK5RAP3, UBE2Z, TPD52L2, TOMM7, SMIM26, RAB1A, NUS1, SNRNP200, RABGGTA, IPO11, BMS1,
QTRT2, PPIG, CCDC191, SPTY2D1, FRG1, TRDMT1, KLHL20, ZNF582, SCYL3, PTP4A2, MRPS28, MFF, DYNC1I2, TRUB2, TM2D1, EIF3K, COQ4, C1orf174, RPL38, OXSM, NOLC1, NGLY1, MTRF1, MRPL21, IGHMBP2,
G2E3, RPF1, OSCAR, NUP214, NDUFA3, ASXL1, ALG10, ZNF382, TCFL5, NDUFB5, MRPL47, ZCWPW2, ZC3H6, SF3A2, PLEKHJ1, NOP58, GCFC2, AZI2, DNAJC6, TVP23B, PAPOLA, C2, AQR, SACM1L, RBM48,
PEX1, PDE6D, UBAP2, METTL2A, GTF3C6, GABPA, ATP5PF, ARPP19, ANAPC10, ABCE1, SLX4IP, RALGAPA2, KAT5, C5orf15, TTC32, RNMT, RGPD2, RGPD1, MIMS1, EXOC2, COA6, PTCD3, POLR1A, FANCL, ZNF850,
SNF8, VIRMA, TMEM181, SLC25A36, ZFP91, POLR2J, PEX12, TMEM18, TATDN3, NSL1, NAT10, GRM1, CNOT1, ZNF417, SPRYD7, SLBP, NSUN5, CATSPERG, TPGS1, THUMPD3, NLRC4, KCNH6, DNAJC19, TIPRL, RUVBL1,
PROCA1, TOMM6, THG1L, P4HA1, MPHOSPH10, MLH1, MCEE, ETF1, EPM2AIP1, CRADD, COMMD9, ATF7IP, USP17L5, USP17L30, USP17L29, USP17L28, USP17L27, USP17L26, USP17L25, USP17L24, ICE2, CFAP20, ZNF180, TAF7, SEC14L1,
IFT172, IFT38, BRF2, ZSCAN12, THAP1, MRPL17, RBM8A, RAB7A, CFAP36, TRA2B, SDR39U1, ZNG1E, WBP2, TCERG1, MRPS33, MRPL20, IARS1, ATP5MF-PTCD1, ATP5MF, TMEM258, SEC14L4, RPL3, MMADHC, LRRC59, IFT74
